Organism: Homo sapiens
Source: Harmonizome dataset TISSUES Curated Tissue Protein Expression Evidence Scores
Set type: tissue
Association: protein-tissue associations by integrating evidence from manual literature curation
Measurement: association by literature curation

Genes (55):
ABHD2, BRI3, C14orf39, CASP9, CCN4, CD164, CD274, CNPY2, CTAG2, CTSB, CTSE, DDX27, DHX40, DUS2, EIF3K, EMC3, EMCN, EPHB2, FGFR2, GALNT2, GALNT6, GEMIN8, GID8, GLP1R, HDHD5,
HERC6, JMJD6, LDHA, LGALS3, LGALS4, LGALS9, MARS1, NAA15, NENF, OSER1, PLAAT4, PLXNB1, PPA2, PPHLN1, PPP2R3C, PQBP1, PRSS1, PTPN23, RARRES2, RHBDL2, RRP7A, TACC1, TC2N, TCF7L2, TERT,
TFF1, TMCO1, TMTC1, UBE2E3, VMA12

Gene list: gastric cancer cell
Gastric cancer is a cancer of the stomach. (BRENDA Tissue and Enzyme Source Ontology, BTO_0000498)
